Organism: Homo sapiens
Source: DGIdb

Targets (8):
- CDK7 (cyclin dependent kinase 7): inhibitor; GuideToPharmacology
- NTRK1 (neurotrophic receptor tyrosine kinase 1): inhibitor; ChEMBL, GuideToPharmacology
- CDKN2A (cyclin dependent kinase inhibitor 2A): JAX-CKB
- CDK5 (cyclin dependent kinase 5): inhibitor; GuideToPharmacology
- CDK4 (cyclin dependent kinase 4): inhibitor; ChEMBL, GuideToPharmacology
- CDK2 (cyclin dependent kinase 2): inhibitor; ChEMBL, DTC, GuideToPharmacology, TTD
- CDK9 (cyclin dependent kinase 9): inhibitor; GuideToPharmacology
- CDK1 (cyclin dependent kinase 1): inhibitor; ChEMBL, GuideToPharmacology

Compound: MILCICLIB
